Organism: Rattus norvegicus
Source: Alliance of Genome Resources disease annotations
Evidence codes: IEA electronic annotation

Associated genes (1):
- Sdhd (succinate dehydrogenase complex subunit D): implicated via orthology, IEA based on SDHD (Hsa)

Disease: pheochromocytoma/paraganglioma syndrome 1
A paraganglioma characterized by the development of neuroendocrine tumors, usually in adulthood that has material_basis_in heterozygous mutation in the SDHD gene.
Identifier: DOID:0061216
Synonyms: familial paragangliomas, 1; Paragangliomas 1; Paragangliomas, Familial Nonchromaffin, 1; PGL1; PPGL1
Parent terms: is a Hereditary Paraganglioma-Pheochromocytoma Syndromes
